# PAS 9

Organism: Homo sapiens
Source: Enrichr library Pfam Domains 2019
Set type: genes whose proteins contain a domain or belong to a family
Resource: https://pfam.xfam.org/

Genes (10):
- KCNH1 (potassium voltage-gated channel subfamily H member 1)
- KCNH2 (potassium voltage-gated channel subfamily H member 2)
- KCNH3 (potassium voltage-gated channel subfamily H member 3)
- KCNH4 (potassium voltage-gated channel subfamily H member 4)
- KCNH5 (potassium voltage-gated channel subfamily H member 5)
- KCNH6 (potassium voltage-gated channel subfamily H member 6)
- KCNH7 (potassium voltage-gated channel subfamily H member 7)
- KCNH8 (potassium voltage-gated channel subfamily H member 8)
- PASK (PAS domain containing serine/threonine kinase)
- PDE8B (phosphodiesterase 8B)
